# Lymphocyte, Liver

Organism: Mus musculus
Source: CellMarker 2.0
Tissue: Liver
Condition: normal

Marker genes (3):
- Bcl2 (B cell leukemia/lymphoma 2): experiment (PMID 34253736)
- Gata3 (GATA binding protein 3): experiment (PMID 34253736)
- Skap1 (src family associated phosphoprotein 1): experiment (PMID 34253736)

Cell Ontology: CL:0000542
Papers: Single-nucleus RNA-seq2 reveals functional crosstalk between liver zonation and ploidy. Nature communications 2021 (PMID 34253736)
